Transcription factor: ZFP28 (ZFP28 zinc finger protein)
Species: Homo sapiens
Database: ChEA3 tissue library, hematopoietic
Content: genes co-expressed with the factor in samples of this tissue

Co-expressed genes (300):
MTATP6P20, RP11-439A17.5, AC002310.10, MTCO2P20, RP11-677M14.6, TNMD, RP3-363L9.1, ATP5PBP7, NDUFA3P1, AHCYP7, AHCYP5, AHCYP2, NDUFA5P3, RP11-577H5.1, RP11-38J22.2, ST13P4, AKR1C5P, KCNK7, AC107083.1, RP11-288C17.3, ELOCP30, NUDT10, AIFM1, CHUK, STXBP5L,
HSPE1P12, RP11-637O19.3, CRIP3, H2AC9P, EEF1DP4, RP11-708L7.9, DUXB, RP11-727F15.14, ZNF101P2, RAD17, ANKRD18EP, ATF4P1, ATF4P2, COL21A1, NRADDP, RP11-11M20.2, RP13-685P2.7, CNMD, AC093166.3, MBOAT2, NSF, CTA-440B3.1, ZNF322P1, RPL23AP7, ZNF708,
RP11-74D7.1, PLK4, RP11-90D4.4, NDUFA5P4, CTD-2318O12.1, ZNF737, RP11-201O14.1, RP11-479O9.3, RP11-481K16.2, NEURL2, OR11L1, SYCP3, AKR1C2, ADAMTS3, UBQLN4, ZNF732, CNNM1, DDI2, USP17L21, EXTL2, RP11-31A23.1, CRB3P1, OR8J1, BASP1P1, C20orf173,
AC004062.2, TRAPPC13P1, RP11-231I13.2, CAPNS1P1, MTATP6P21, RP11-448N11.3, MTND4LP11, PSMA6P3, AC063979.1, OR2A5, RPL26P20, CCL25, RP11-76N22.1, OR4T1P, AC099799.1, AC084121.14, SIGLEC30P, RP11-323C15.1, OR5D15P, GPD1L, RP1-223D17.1, CSTF2T, DCLRE1B, RP11-578F21.3, DNAJC19P8,
RP11-232D9.2, COX5BP3, RP11-496I2.7, LARP4P, STAC, ATG3P1, RP11-313J2.1, IGHV3-57, QRSL1P1, AC108032.1, AC007563.4, RP13-13A3.1, OR2B6, ANO10, RP11-737O24.3, RP11-160C18.2, RP11-166N6.1, OR10T2, CD46, RPS29P22, RP13-266I11.1, AC109344.1, KLHL25, AE000660.4, OSBPL6,
CA1, EIF2S1, P2RY10BP, ATG3, STX2, RP11-383J24.2, RP11-94P11.3, SNRPCP9, FAF2, OR2T11, OR5W2, DHX35, SNX18P24, USP17L13, RP11-363E6.1, CTD-2571E19.3, ELOCP21, RP3-481A17.1, SESTD1, PTGER4P3, ADD2, CABS1, RP11-22B23.2, CTD-2083E4.5, RP11-728L1.1,
GULOP, CDK5R1, ZNF72BP, USP17L18, MOSPD1, PCYOX1L, FANCD2P2, ANO2, FDPSP6, CCT7P2, RP11-301G21.1, CTD-2233C11.3, AHCYP4, PRC1, EXOSC9, ATIC, TULP3, SIKE1, OR10A6, PLEKHG5, CHCHD2P4, ATG16L1, TSPAN9, ZNF485, RPSAP16,
GIPC2, RP11-798K23.5, RP4-730D4.1, RP11-432M8.18, C5orf34, OR2B2, OMD, GGTLC2, FKBP7, RPS17P11, DHX40, ZNF215, EXO1, AC092641.2, RP11-479F13.1, HAUS6P3, MTATP6P16, ZNF711, SLC9A7, HSPA14, SSR1P1, ANKRD49, PGAM2, CTB-2L9.1, MTND4LP26,
RP11-80H18.3, SLC35B3, TTBK2, EIF1P6, GOT1L1, C10orf71, HAPSTR1, PRMT3, CTD-2102P23.1, RP11-349G13.3, AL358852.1, SCARB2, EXOSC2, SMIM43, CKAP2L, RP11-1082L8.1, HSD11B1, RP3-486I3.4, PTPN5, NANOGP2, NPM1, HCG4, PEDS1-UBE2V1, ESRRAP2, TERF1P5,
RP11-756P10.3, ETFA, ZNF628, CTD-3187F8.7, APEX2, SIMC1, HES5, MAP4K3, SAYSD1, SUMO1P4, RP13-461N9.2, JADE3, LRRC40, RP11-571F15.2, RP11-551L14.7, EMSY, KDM4D, RP11-1396O13.2, TMEM184C, AKR1C3, RP11-335L23.2, ATP5MKP1, DZIP1L, RP11-321E2.9, HEPHL1,
BDP1, CTC-429C10.7, CDC16, PMS2P3, SUCLA2, RP4-612C19.1, RNASE11, AL662852.1, AL929561.1, BX248413.1, CR388407.1, CR547123.1, CR933783.1, RP11-529F4.1, GTF2H2C, MSH3, ZNF25, DTX3, STXBP6, USP17L17, MAL, IDI2, CCDC14, CLPX, ROPN1B,
LRRN3, FYTTD1, BTG1P1, SLC30A6, TMX4, PAGE2B, PDCL, KIF4CP, JAK2, PTGDR2, LGALS14, AMACR, UBE2R2, C17orf58, CCSAP, ZNF728, RPL7P22, KLHL8, MAFA, RPS12P23, ADH5P4, RPS7P3, ATR, RPL23AP64, PPP1R3D
